AXIN mutants destabilize the destruction complex, activating WNT signaling
Homo sapiens, Harmonizome dataset Reactome Pathways

Link: http://www.reactome.org/PathwayBrowser/#/R-HSA-4839735
Set type: pathway
Association: protein-pathway associations from curated pathways
Measurement: association by literature curation

Genes (82):
AMER1 APC AXIN1 AXIN2 BTRC CSNK1A1 CTBP1 CTBP2 CTNNB1 CUL1 FRAT1 FRAT2 GSK3B HDAC1 LEF1 PPP2CA PPP2CB PPP2R1A PPP2R1B PPP2R5A PPP2R5B PPP2R5C PPP2R5D PPP2R5E PSMA1
PSMA2 PSMA3 PSMA4 PSMA5 PSMA6 PSMA7 PSMA8 PSMB1 PSMB10 PSMB11 PSMB2 PSMB3 PSMB4 PSMB5 PSMB6 PSMB7 PSMB8 PSMB9 PSMC1 PSMC2 PSMC3 PSMC4 PSMC5 PSMC6 PSMD1
PSMD10 PSMD11 PSMD12 PSMD13 PSMD14 PSMD2 PSMD3 PSMD4 PSMD5 PSMD6 PSMD7 PSMD8 PSMD9 PSME1 PSME2 PSME3 PSME4 PSMF1 RBX1 RPS27A SKP1 TCF7 TCF7L1 TCF7L2 TLE1
TLE2 TLE3 TLE4 TLE5 UBA52 UBB UBC
